# HBV genotype B preC/C protein (gene: preC/C)

Organism: Homo sapiens
Source: Enrichr library Virus-Host PPI P-HIPSTer 2020
Set type: human proteins that interact, or are predicted to interact, with a virus or viral protein
Resource: http://phipster.org/

Genes (56):
EP300, CUL3, BRCA1, ATM, CSNK2A1, IGSF3, YWHAG, STX3, MPZL3, YWHAE, MSN, CUL1, STAT3, TRIM28, TRIB3, YWHAQ, ABL1, MPZL1, UBC, BAG3, TRGV3, AHCY, CTNNB1, VCAM1, STAT1,
SIRPA, CDK2, YWHAZ, OR10J1, BAG1, CD8A, APP, B2M, HSPA5, YWHAB, FN1, HSPA8, P08107, GAS7, APC, YWHAH, NPM1, SRC, HSPA4, ATP5MC3, ATP5MC2, RAD23B, IGSF9, SIRPB1, SFN,
EZR, VARS1, UBD, IGSF8, GRB2, ATP5MC1
